Gene set: intermediate stratum of PO2
Species: Mus musculus (genes given as human orthologs)
Database: Harmonizome dataset Allen Brain Atlas Adult Mouse Brain Tissue Gene Expression Profiles
Set type: tissue
Association: gene-tissue associations by differential expression of gene across tissues
Measurement: gene expression by in situ hybridization

High expression (534):
TLX2 LY86 SPATA9 GPATCH2 UGT3A1 LMO1 BOLL COL4A4 SH3TC2 C1orf174 PAH GBP4 MSX2 FABP1 IFI44L EPPIN SEC22A DCLRE1B SH2D3C BLOC1S3 NFKBIZ FGD6 MRPL46 NPL SEMA4B
LOC101929469 LPAR6 IFRD2 ADGRG2 TRIM50 TRH ERN1 PDIA2 CHRNA10 CCNB3 LHFPL4 DPAGT1 DAPK2 FPGS CWC15 GNMT GPR62 MYL6B AMACR PAFAH2 NUDT1 TMEM101 IFIT1B SLC22A24 CFAP68
CCT6B L3MBTL1 NR2C1 GNAI3 LOC81691 NUSAP1 SLC39A2 FBXL4 ZNF217 CD5 CLDN22 GUCA2A RPA3 CD209 UBE2L6 NFU1 PEBP4 FAM53A CEP192 ING4 GARRE1 DEPP1 ARMCX3 MPG CENPH
IFFO2 IFIT2 TNFRSF17 PSMB8 SCARA5 CPVL TBC1D16 EAF2 RBM17 DNAAF11 BORCS7 TRIM55 CLN3 CNPY3 POLA1 QPCT RAD54L2 SPATA16 SACK1B TAOK3 HOXC11 CD53 DOCK2 ATXN10 TMEM86A
MGAT1 ZNF444 CARF SOFU1 AP4M1 MCM4 SYT15 OCM LOC152586 PSMC3IP NLRC3 CD320 PAFAH1B2 CAPN13 ZC3H10 NTRK1 SLC4A1 MICOS13 TOPORS POLR2C JARID2 SLC25A38 BORA NGRN DLX4
SLC3A1 CFAP206 TMEM217 SETD5 BPIFA1 UNG ICAM1 WDPCP CARD11 HIRIP3 SV2A RFC1 AQP3 ELK4 CATSPERG SLC5A2 NGFR TFAP2E ZPR1 ZNF383 ITGAL AVP CYP11A1 RBM12 EBF2
ASPN CMTM7 SNU13 POU2AF2 VAMP8 AOX1 MOB1A ADPGK INTS9 SCP2 LRIF1 RUBCNL TCERG1L BMP10 NOG YWHAB BTF3L4 C1QL4 RALGDS TAC3 CD200R1 RNASE13 REEP6 RAB7B TOE1
HEATR6 ZNF672 RAB27B RNASEH2C NEURL2 USPL1 CD79B GET3 SLC25A45 PHKA1 RALGPS2 TAS2R7 CST7 CD163 RIOK2 SLC25A32 LYRM2 ZFP42 WDR31 CSTF2 NADSYN1 MB SLC25A34 B3GNT8 IAPP
NATD1 TESPA1 ABCB7 LSM10 UFSP1 PRSS46P CREB3L2 DHRS7C KIF2C HSD3B2 NAT1 CPT1B SORCS3 AQP7 CD247 SLC6A18 LMCD1 NAT8 ZDHHC3 TLR6 SPATA6 TMEM38B LUC7L ALDH3B1 MAGT1
PTPN23 ZMYND8 CFAP52 METTL22 ARF6 RHEBL1 ARL6 EBNA1BP2 TCAP GSTA3 HEPACAM2 TMEM144 ALDH1L2 RBP3 NEK2 CFTR ZCRB1 CD226 STYXL1 SDSL NEK5 IFI35 PARP3 BAIAP2L1 MFNG
PTGR1 PACRGL SPRY4 OBP2B SYDE2 SENP1 RPS23 EIF3M CPXM2 RPAP2 TBX2 TMEM53 DNAJC13 MUC13 MYG1 PAPOLB RASIP1 BHLHA15 EZR GPAT2 NAPRT LRRC40 METTL21A CBX5 CBX2
SOST DCXR GRAMD1A PLEKHF1 AFF4 NANOS1 GALK1 APPBP2 PSEN2 BPIFA2 SLC25A24 PKHD1 SPTLC1 ZXDC NEU3 RAB39A DCAF17 TMEM106A BCAP29 GALR1 H2AC15 UBE3D VWA1 SLC51A SREK1
PPAT MRPS23 ACOT12 RBMX2 PHETA2 MED7 HTR7 MYO3B GTF3C5 PRMT1 ZDHHC11 PPAN LENG1 CD99L2 RSPO4 KLHL5 ACOXL MMP1 SLC15A2 TRIM17 APLF LDOC1 FAABTP WDSUB1 NR2F2
PHF12 UBA1 OR10V1 CLSTN3 RGS10 AREG TXNDC11 DNAJC10 WWC2 CCSER1 SLFN5 AZGP1 SDR16C5 BROX CHRNA2 CYP4A22 SCG5 SDK1 ZNF250 SNRPB2 CEACAM19 KRT25 SRSF3 D2HGDH HHIPL1
DDX52 HGFAC OXT UCKL1 CNOT10 HRAS AIF1L PIK3C2A NR2E1 SGCA TRIM39 UBE2G2 DSCAM BPIFB1 FANK1 REG4 B3GALNT1 ENO4 SPINDOC MED16 KDF1 PCDHB2 VAT1 TMEM79 TMEM253
CRIPTO PLPP2 NT5C1B SET IL17B TXNRD2 SVBP HTR3B CD200 CABYR TWSG1 AMHR2 LECT2 TRPC5 CRIP1 MIA COL9A2 UBE2F SH3YL1 AP1S3 ZCCHC9 OR13C8 CDCP1 RXFP3 GNRH1
STX2 THSD7B MACROD1 FXYD4 YIPF5 CDX1 CEP63 RFC3 ASPSCR1 MORN5 GMDS PCDHGA3 ATP6V0A4 HAUS4 TPGS1 LSM2 C9orf43 RTKN2 GGT1 ZMAT5 TXNDC5 GPR139 UGDH NUPR1 COX7A2L
KLHL25 VASH2 TMEM183A THOC2 TCERG1 CDK15 HOXD4 HLCS CLDN6 FRG1 ITGB7 TMEM65 DYNLT1 SYCN RALBP1 SLC28A3 CCRL2 ADRB2 NTS RHBDD2 MBL2 SNX20 RALA ANKRD42 GPN3
FSTL5 TAP1 EEA1 CD302 ATG10 ETFDH NPC2 TASP1 ADGRF4 SFTPD NSUN5 PDZK1 RGS9BP NAGA THBS1 INHBC NRAP GTF2F2 MVD NOP14 MTCH1 RRP36 MARVELD2 BEND5 ALG14
ICAM4 TEPSIN FKBP3 CSRP1 FAIM SERPINA1 ZNF726 RWDD2B CDK4 PTP4A1 SLA TP73 CCNB1 BFSP2 RPL18A RPS13 IFNB1 N4BP2L2 SFTPC C1orf35 KATNBL1 ROM1 WBP4 CENPT NUDCD2
OIP5 FGG CYP1B1 MYLK FLII ARAF FLRT1 YIPF4 PLSCR1 PCDHB14 NR1H3 CCL22 BHMT2 TMPRSS3 DRAM1 KMT5C C2 GALNTL6 SLC7A6 THUMPD1 NME3 ANXA13 HSF2 MMP11 ACTR5
SLPI RRAGA SLC16A14 UBE4A CUZD1 CBX7 LILRB4 TES BCDIN3D

Low expression (749):
RABGAP1, MXD1, ARHGAP42, C11orf97, ADGRG4, UBL4A, NUP133, FOXK1, ERCC6L, COL5A3, TMED6, MLF1, ZC3H7B, CTLA4, XKR8, BBS1, C9orf40, CCDC175, HPS4, HEPHL1, MBD2, ADAMTS20, METTL13, PCDH9, DNAI2,
RIMS4, FAM107A, SERPINA7, OTOG, GFRAL, PSME3, BRSK2, NPHP4, LGR4, GPR35, ZBTB16, ZNF180, ARHGEF37, OTOP2, ZNF473, TMEM44, FAAH, CCDC66, TUBGCP4, KIAA1614, TBX10, NCAPG, MED24, PTPRA, CEP20,
ACADM, C4orf50, TOMM22, OR51T1, KRT73, ARHGAP32, PLXDC1, INTS11, SPRED2, GNG10, HACD4, FBXL17, SLC11A1, FUNDC1, ZNF729, CORO2B, WWOX, ARMC10, C4orf17, AOPEP, DESI2, DIO2, AMN, ZNF8, ZNF382,
COBLL1, ZNF652, AWAT1, FSIP2, IGF2R, PLEKHD1, EXOC5, DCDC1, BIN3, DHRS4, EXOC4, DARS2, IQCF5, TMEM216, ADORA1, ELAVL1, VAX2, CEP128, TSLIG1, LYG2, SAE1, WDTC1, RALGAPA1, KATNB1, NPVF,
LARP4, ATP9B, SCUBE3, ELL2, SHISAL2B, PGC, KIAA2013, GPR158, COL27A1, LMF1, BLVRB, OR8D4, DNAJA1, STRIP2, TMPRSS11E, MPEG1, PCDHGB4, PRDM5, SCGB3A1, GDF10, ZSWIM7, GREB1L, CIBAR1, QRICH2, SPOPL,
INHBB, UBTD2, SEPTIN5, SMAGP, ASB5, OXLD1, SH3RF3, PDCD2L, RALGAPA2, HNRNPF, STRA6, ZUP1, TXN, CTDP1, TMEM150C, DENND4C, KYAT3, INPP4A, FMO4, WRAP53, SLC7A8, BLM, RNF217, ABCB8, MAPKAPK2,
OTOP1, USP36, FOLR1, DYDC2, YIF1A, SH3GL1, DGKE, ZNF567, RIPK2, DMXL1, SMC2, KLF9, CBX8, RWDD1, COPS3, NLRP4, FRRS1L, DARS1, SPATA22, URB1, CD34, SMOC2, GLT8D2, PTPRC, DDX49,
CHST14, MCM2, NAF1, ZNF292, DHH, SPPL2C, PDHX, TESK1, CCDC177, ENSA, BTBD8, ARHGAP6, PIGG, MYLK3, GPAM, ERI1, DCAKD, RHOBTB2, KANSL1L, XKR7, TRAPPC11, WDR17, RWDD4, PLAA, CFAP58,
CDC25B, MARK1, SPATC1L, RUVBL1, SNRNP200, SCRT2, PCGF5, AARD, PACSIN3, GSPT1, NEURL1, LRRIQ1, PPIL1, ZNF142, FOXK2, THUMPD2, SRPK2, KCNG1, MARCHF11, CYP2C18, DEPDC1B, COA4, JADE3, SPIRE1, GRAMD2A,
PCGF3, EGR2, PLK5, AQR, ABCC6, NAALADL2, ABCG8, KSR1, MTHFD2L, SLC39A9, LRRFIP1, NLRP2, CFL1, KCNH7, ZP3, PPP3CC, B4GALT4, PRSS21, DYNC2I1, RC3H1, GIPR, PSMC3, UXS1, MYO9B, ZNF827,
IFNGR1, TRIM8, SPIB, TSEN15, GRM6, STK24, MIER3, SPSB1, JRKL, PLCXD3, TCP11X2, WIZ, CXXC1, DYRK2, SLC46A2, SKIC8, TERF2, SNN, CMTM2, LRP4, ISCA2, HIPK3, SLC34A3, MKKS, ABL1,
KCNQ2, ING3, EHMT1, FXYD3, MAP2K2, GRB14, BBOF1, L3MBTL3, TSPYL5, RGS13, KCNJ3, COQ3, INCENP, HKDC1, SUCNR1, SPMAP2L, SPEN, EFCAB6, ZFP2, GMPPB, SACK1H, PGBD1, LOC102723899, STK3, HPGD,
GPATCH2L, HAS3, TMEM232, TBC1D19, RNF224, SPATA20, PATJ, ADGRB1, KPNA2, OGFRL1, RPS6KA3, STAG1, MGAT3, ENDOV, SENP5, PDAP1, PALM2AKAP2, ATP6V0A1, DNAH11, LIPF, RAB10, CLGN, NCBP2, ADCY1, MAFG,
FGF13, CEP55, CCDC89, NTRK3, CTBP2, TRAF3, RTF1, DUSP13B, MYB, RNF166, CHM, NDC80, RABEP1, WFDC2, SETDB1, ABCC8, PTK7, AOC2, ZNF251, B3GAT3, TM4SF20, ZNF395, MVB12B, PAK1IP1, OSTN,
GML, PIGX, RPP14, DCK, KLHL14, RHOH, SCRN3, SMAD4, PCDHAC2, PSD4, MITD1, TCHHL1, SPMAP1, GM2A, JHY, TPX2, TMCC2, GASK1A, ADGRV1, FARP1, WDFY1, EFCC1, ATF6, RNF43, DHPS,
DHX35, RAB3IP, CLINT1, WASF1, CHST10, CHERP, AP1G2, RB1, CDHR4, ZBBX, DUSP4, NDUFA1, KIF26A, DNASE1L1, NPM3, BLZF1, RCL1, IL11RA, ZNF519, ETV3, PCLO, UBE2C, RDH14, SIAH2, ALLC,
RAD52, AGBL4, ZCCHC17, PIP4P2, PIGO, PABPC5, KIAA0232, AP4E1, CD164L2, C3orf18, UBXN1, FNDC3B, PCDHGB2, GNPDA1, PAXBP1, VPS26C, REL, PFN1, INTU, SCYL2, NDST2, MAPK8, NEK1, GTPBP2, ING2,
CASP8AP2, HACD1, ASAH2, FMO3, SNTA1, PCNX2, INTS15, C18orf54, LSM14B, DNAH2, SPMIP9, PTCHD4, SRARP, STAP2, TMOD4, AKR1C3, GRAMD1B, IRAK4, DDX31, NOCT, PSMB2, CRACR2B, SLC75A1, TAF2, FAM8A1,
CLEC5A, STEEP1, ORAI2, DDX19A, HDAC9, TAF11, SLC16A9, TUBD1, GBF1, INA, SMG1, KPTN, NSD3, RP2, NRCAM, MAGEB18, ELP4, KCNS3, TG, EGR4, HCCS, RILPL2, RBL2, GPATCH8, PARP6,
IRAG2, PCDHGB6, PAIP1, UBE4B, IL22RA1, TAS2R31, PRDM10, GFOD1, DAND5, PLEKHA5, NCBP1, SNX10, BMAL1, RAPGEF4, TRIM71, DPY19L3, ZNF622, RGCC, HDAC1, STRBP, PHLDB2, EPB42, ACVR2A, SV2B, IDE,
MTMR3, HILPDA, BRF1, OPCML, SOWAHB, COG6, CYB5R4, CTTN, DDX10, UTP3, PLPPR4, C12orf60, VPS13B, MTFR1L, NEIL1, GRIN2A, CCR7, RNF222, STARD10, C4orf36, PRPF40B, HOXC4, PORCN, NAT8B, TIGD5,
PREB, BHLHE23, SERAC1, RIPOR3, MECR, MOB1B, GYG1, TTC19, MIB1, SGPL1, BAG5, AK8, CLYBL, LY6G5C, VGLL1, HIRA, GGA3, BNIP1, COXFA4L2, LEP, C11orf87, CSPP1, MAP4K5, ZFC3H1, ST3GAL6,
LAPTM4A, MFSD12, TOR1AIP1, GAB2, UQCR11, MAN2A1, TBL1X, PTPRR, TRIM65, IFT46, KIF21B, TBC1D12, PIK3C3, TENT5D, EIF1AY, RHOT1, RALGAPB, RPGRIP1, SLC16A6, MON1A, PCLAF, MEX3C, DECR2, HDHD3, PTPN7,
TVP23B, KCNMB2, ZMAT3, APH1B, SDCBP, FBRSL1, MAPK1, DGKD, FBXO11, DCAF8, DUSP18, RBM41, TMEM237, CBX6, ETFB, SLC25A44, NT5DC3, TNFAIP2, RBM15, RLF, APOL2, LRIG2, EHD3, KIF1C, IRX2,
AVPR2, NOX1, VIPR1, C2CD5, HECW1, CCDC78, PRSS36, HELZ, STYXL2, PRX, GPCPD1, KIAA1217, TFAP2B, PPDPF, SLC1A2, STARD3, TLNRD1, ISM1, AKR7A2, GMEB1, FAM161B, ADAP2, CXCR5, ATL3, RNF19B,
POLR2A, ZFP62, NDUFA3, CYP2C9, CDKN2A, SELENOI, CDON, CCBE1, KMT2C, CHRD, DCAF4, MIPOL1, MAPK10, USP35, SMG6, DMBT1, ZDHHC23, MGAT4B, TAF1B, CCDC97, ADAMDEC1, RFXANK, TMEM135, WSCD2, RLN1,
COX11, NTNG2, PMM1, OR4E2, STOX2, CRYBG2, IL6, CAMKK2, KCNK10, KLF13, PRORP, MARCHF9, PLEKHH2, RBFOX2, KDM7A, MIA3, TBC1D7, IFT122, RORA, KRT35, ARL8B, ZBTB35, PRDM4, DHX16, SZT2,
HNRNPA2B1, PLCB3, SMPDL3B, CCDC80, RAD51C, LY6D, PALMD, GPR15, RARB, RNASEH1, CRYBG3, COQ9, UCHL5, TCF12, BLTP3B, CELF5, ABRAXAS1, TRIP6, CDC37, GTPBP1, UGCG, ADAMTS17, SLC12A4, SH2D1B, PCM1,
KIF27, ADA, TBC1D1, LAMC2, PAQR9, KATNA1, GABPA, SLC25A40, RAD1, DTWD1, SYNDIG1, CD8A, CPAP, MIDEAS, CRADD, MFSD2B, COX20, EIF4E2, MYBPHL, CHMP2B, RMP64, TLN2, RAB11FIP5, TLR7, SDHAF3,
RTL6, ZNHIT6, LAMB1, ELOC, MUSK, UCP3, LIG3, SLU7, CASP16P, WDR82, DHX37, PEX10, KL, ABCC5, FAM163B, APOO, NIPAL1, CNTLN, NXPH2, NADK2, C2orf69, PPP1R3A, CST8, SMG8
